# STAT3

Organism: Homo sapiens
Source: miEAA, TransmiR Transcription factors precursor

microRNAs (714):
hsa-mir-5089, hsa-mir-6825, hsa-mir-548o-2, hsa-mir-7978, hsa-mir-550a-1, hsa-mir-4422, hsa-mir-6879, hsa-mir-92b, hsa-mir-1244-1, hsa-mir-1257, hsa-mir-450a-2, hsa-mir-205, hsa-mir-4692, hsa-mir-7110, hsa-mir-1182, hsa-mir-6876, hsa-mir-148b, hsa-mir-6747, hsa-mir-591, hsa-mir-4698, hsa-mir-4467, hsa-mir-4501, hsa-mir-6731, hsa-mir-1266, hsa-mir-3064,
hsa-mir-4639, hsa-mir-2909, hsa-mir-365a, hsa-mir-4763, hsa-mir-6838, hsa-mir-4761, hsa-mir-30e, hsa-mir-4525, hsa-mir-7-3, hsa-mir-4457, hsa-mir-8082, hsa-mir-760, hsa-mir-4491, hsa-mir-296, hsa-mir-5000, hsa-mir-1269b, hsa-mir-1273c, hsa-mir-6076, hsa-mir-6770-3, hsa-mir-33a, hsa-mir-2110, hsa-mir-6758, hsa-mir-6818, hsa-mir-3922, hsa-mir-203a,
hsa-mir-7854, hsa-mir-7850, hsa-mir-6791, hsa-mir-25, hsa-mir-4284, hsa-mir-30a, hsa-mir-7150, hsa-mir-6856, hsa-mir-3691, hsa-mir-12125, hsa-mir-1179, hsa-mir-4677, hsa-mir-182, hsa-mir-4657, hsa-mir-636, hsa-mir-184, hsa-mir-8089, hsa-mir-6073, hsa-mir-4695, hsa-mir-6862-2, hsa-mir-10396a, hsa-mir-555, hsa-mir-10526, hsa-mir-6827, hsa-mir-645,
hsa-mir-4472-2, hsa-mir-6859-3, hsa-mir-2278, hsa-mir-3159, hsa-mir-616, hsa-mir-3136, hsa-mir-6802, hsa-mir-27a, hsa-mir-933, hsa-mir-3173, hsa-mir-28, hsa-mir-4276, hsa-mir-6782, hsa-mir-4782, hsa-mir-638, hsa-mir-4506, hsa-mir-5584, hsa-mir-3197, hsa-let-7c, hsa-mir-324, hsa-mir-151a, hsa-mir-4503, hsa-mir-29b-1, hsa-mir-486-1, hsa-mir-3915,
hsa-mir-6773, hsa-mir-1226, hsa-mir-2116, hsa-mir-3972, hsa-mir-6857, hsa-mir-4757, hsa-mir-8052, hsa-mir-548aw, hsa-mir-6852, hsa-mir-6796, hsa-mir-6757, hsa-mir-6509, hsa-mir-593, hsa-mir-6753, hsa-mir-3973, hsa-mir-4450, hsa-mir-125a, hsa-mir-4470, hsa-mir-6848, hsa-mir-548ah, hsa-mir-6776, hsa-mir-4729, hsa-mir-942, hsa-mir-12133, hsa-mir-6779,
hsa-mir-378h, hsa-mir-6800, hsa-mir-583, hsa-mir-629, hsa-mir-4776-2, hsa-mir-939, hsa-mir-4496, hsa-mir-3660, hsa-mir-214, hsa-mir-493, hsa-mir-7111, hsa-mir-11401, hsa-mir-642b, hsa-let-7a-3, hsa-mir-24-2, hsa-mir-6794, hsa-mir-6826, hsa-mir-6892, hsa-mir-4784, hsa-mir-3175, hsa-mir-6784, hsa-mir-6799, hsa-mir-4512, hsa-mir-6511b-1, hsa-mir-762,
hsa-mir-548a-3, hsa-mir-3191, hsa-mir-4537, hsa-mir-3188, hsa-mir-766, hsa-mir-4252, hsa-mir-2392, hsa-mir-8078, hsa-mir-4259, hsa-mir-1538, hsa-mir-215, hsa-mir-6081, hsa-mir-5696, hsa-mir-4800, hsa-mir-22, hsa-mir-4485, hsa-mir-186, hsa-mir-624, hsa-mir-6070, hsa-mir-9898, hsa-mir-370, hsa-mir-6780b, hsa-mir-4507, hsa-mir-10523, hsa-mir-3190,
hsa-mir-3912, hsa-mir-4739, hsa-mir-3916, hsa-mir-3649, hsa-mir-4777, hsa-mir-6839, hsa-mir-6859-1, hsa-mir-4758, hsa-mir-3942, hsa-mir-6860, hsa-mir-4538, hsa-mir-5004, hsa-mir-4479, hsa-mir-135b, hsa-mir-4458, hsa-mir-6869, hsa-mir-6853, hsa-mir-29c, hsa-mir-10398, hsa-mir-542, hsa-mir-6739, hsa-mir-4511, hsa-mir-181d, hsa-mir-320e, hsa-mir-7106,
hsa-mir-4642, hsa-mir-23b, hsa-mir-4673, hsa-mir-3657, hsa-mir-659, hsa-mir-4756, hsa-mir-623, hsa-mir-20a, hsa-mir-3618, hsa-mir-143, hsa-mir-641, hsa-mir-6871, hsa-mir-548aq, hsa-mir-922, hsa-mir-9-1, hsa-mir-125b-2, hsa-mir-4738, hsa-mir-647, hsa-mir-6760, hsa-mir-8059, hsa-mir-6793, hsa-mir-6504, hsa-mir-33b, hsa-mir-550a-2, hsa-mir-1915,
hsa-mir-3115, hsa-mir-1289-1, hsa-mir-548f-5, hsa-mir-3680-1, hsa-mir-1178, hsa-mir-210, hsa-mir-3648-2, hsa-mir-6132, hsa-mir-4726, hsa-mir-8077, hsa-mir-12117, hsa-mir-3184, hsa-mir-606, hsa-mir-3960, hsa-mir-6769b, hsa-mir-4427, hsa-mir-6513, hsa-mir-5009, hsa-mir-4680, hsa-mir-6508, hsa-mir-19b-1, hsa-mir-3199-2, hsa-mir-3117, hsa-mir-4529, hsa-mir-454,
hsa-mir-1537, hsa-mir-99b, hsa-mir-450b, hsa-mir-3165, hsa-mir-625, hsa-mir-3198-2, hsa-mir-3120, hsa-mir-203b, hsa-mir-3681, hsa-mir-8066, hsa-mir-570, hsa-mir-328, hsa-mir-4679-1, hsa-mir-17, hsa-mir-190b, hsa-mir-4440, hsa-mir-3121, hsa-mir-4527, hsa-mir-325, hsa-mir-6817, hsa-mir-6843, hsa-mir-4671, hsa-mir-4803, hsa-mir-4725, hsa-mir-6777,
hsa-mir-4451, hsa-mir-7848, hsa-mir-1289-2, hsa-mir-6751, hsa-mir-4442, hsa-mir-6849, hsa-mir-1236, hsa-mir-15a, hsa-mir-4795, hsa-mir-4802, hsa-mir-4706, hsa-mir-548j, hsa-mir-4653, hsa-mir-1304, hsa-mir-12118, hsa-mir-6846, hsa-mir-4690, hsa-mir-3194, hsa-mir-6728, hsa-mir-8085, hsa-mir-619, hsa-mir-1255a, hsa-mir-4720, hsa-mir-6844, hsa-mir-3611,
hsa-mir-6079, hsa-mir-6072, hsa-mir-4636, hsa-mir-6068, hsa-mir-568, hsa-mir-4651, hsa-mir-3622b, hsa-mir-3143, hsa-mir-1200, hsa-mir-6134, hsa-mir-1243, hsa-mir-6767, hsa-mir-548c, hsa-mir-3529, hsa-mir-3146, hsa-mir-548aj-1, hsa-mir-4260, hsa-mir-579, hsa-mir-96, hsa-mir-1306, hsa-mir-4505, hsa-mir-4734, hsa-mir-759, hsa-mir-1322, hsa-mir-1825,
hsa-mir-6836, hsa-mir-582, hsa-mir-484, hsa-mir-3128, hsa-mir-1288, hsa-mir-4667, hsa-mir-3651, hsa-mir-4280, hsa-mir-4794, hsa-mir-632, hsa-mir-100, hsa-mir-520d, hsa-mir-4307, hsa-mir-3940, hsa-mir-1290, hsa-mir-7109, hsa-mir-554, hsa-mir-3163, hsa-mir-3134, hsa-mir-8055, hsa-mir-4751, hsa-mir-4482, hsa-mir-10399, hsa-mir-4646, hsa-mir-4444-1,
hsa-mir-658, hsa-mir-26a-1, hsa-mir-4753, hsa-mir-197, hsa-mir-2277, hsa-mir-138-1, hsa-mir-6762, hsa-mir-3929, hsa-mir-3150a, hsa-mir-6741, hsa-mir-192, hsa-mir-200c, hsa-mir-1302-11, hsa-mir-1294, hsa-mir-1302-3, hsa-let-7d, hsa-mir-5699, hsa-mir-492, hsa-mir-580, hsa-mir-4296, hsa-mir-630, hsa-mir-937, hsa-mir-548u, hsa-mir-29a, hsa-mir-4487,
hsa-mir-106b, hsa-mir-4635, hsa-mir-6735, hsa-mir-5689, hsa-mir-885, hsa-mir-1278, hsa-mir-6506, hsa-mir-584, hsa-mir-6842, hsa-mir-6886, hsa-mir-194-1, hsa-mir-2467, hsa-mir-6847, hsa-mir-1292, hsa-mir-6512, hsa-mir-548ar, hsa-mir-4640, hsa-mir-545, hsa-mir-5787, hsa-mir-1229, hsa-mir-4727, hsa-mir-4500, hsa-mir-6888, hsa-mir-196a-2, hsa-mir-199a-2,
hsa-mir-6165, hsa-mir-761, hsa-mir-101-2, hsa-mir-30c-1, hsa-mir-3156-1, hsa-mir-559, hsa-mir-12136, hsa-mir-1287, hsa-mir-3662, hsa-mir-3192, hsa-mir-361, hsa-mir-4769, hsa-mir-8063, hsa-mir-6516, hsa-mir-12122, hsa-mir-6810, hsa-mir-10393, hsa-mir-1225, hsa-mir-6778, hsa-mir-4441, hsa-mir-4785, hsa-mir-320b-2, hsa-mir-4750, hsa-mir-548al, hsa-mir-383,
hsa-mir-3614, hsa-mir-4765, hsa-mir-10397, hsa-mir-5572, hsa-mir-1914, hsa-mir-19a, hsa-mir-4674, hsa-mir-6752, hsa-mir-578, hsa-mir-5582, hsa-mir-877, hsa-mir-4669, hsa-mir-8086, hsa-mir-548h-2, hsa-mir-6781, hsa-mir-6080, hsa-mir-3160-1, hsa-mir-6803, hsa-mir-4722, hsa-mir-194-2, hsa-mir-7705, hsa-mir-7973-1, hsa-mir-1343, hsa-mir-4530, hsa-mir-15b,
hsa-mir-3157, hsa-mir-374b, hsa-mir-92a-1, hsa-mir-6715a, hsa-mir-6124, hsa-mir-384, hsa-mir-4518, hsa-mir-16-1, hsa-mir-330, hsa-mir-548z, hsa-mir-8075, hsa-mir-6719, hsa-mir-3180-1, hsa-mir-2117, hsa-mir-614, hsa-mir-10525, hsa-mir-29b-2, hsa-mir-6801, hsa-mir-3935, hsa-mir-146a, hsa-let-7g, hsa-mir-4789, hsa-mir-5697, hsa-mir-6862-1, hsa-mir-3680-2,
hsa-mir-6893, hsa-mir-603, hsa-mir-3170, hsa-mir-374a, hsa-mir-6529, hsa-let-7a-2, hsa-mir-181a-2, hsa-mir-451a, hsa-mir-6840, hsa-mir-4755, hsa-mir-301a, hsa-mir-663a, hsa-mir-6805, hsa-mir-1302-2, hsa-mir-4515, hsa-mir-4435-1, hsa-mir-23a, hsa-mir-7844, hsa-mir-4480, hsa-mir-4279, hsa-mir-4679-2, hsa-mir-4523, hsa-mir-5196, hsa-mir-4433b, hsa-mir-615,
hsa-mir-3650, hsa-mir-298, hsa-mir-3658, hsa-mir-1276, hsa-mir-4700, hsa-mir-183, hsa-mir-5692c-2, hsa-mir-1908, hsa-mir-5047, hsa-mir-4721, hsa-mir-4999, hsa-mir-3677, hsa-mir-4435-2, hsa-mir-4304, hsa-mir-567, hsa-mir-5088, hsa-mir-7156, hsa-let-7e, hsa-mir-7846, hsa-mir-4648, hsa-mir-7847, hsa-mir-4713, hsa-mir-3162, hsa-mir-1224, hsa-mir-4764,
hsa-mir-5684, hsa-mir-4745, hsa-mir-3142, hsa-mir-4285, hsa-mir-4256, hsa-mir-6768, hsa-mir-4683, hsa-mir-5094, hsa-mir-4632, hsa-mir-944, hsa-mir-7-1, hsa-mir-24-1, hsa-mir-4519, hsa-mir-6734, hsa-mir-6732, hsa-mir-34a, hsa-mir-12119, hsa-mir-6769a, hsa-mir-21, hsa-mir-190a, hsa-mir-4749, hsa-mir-146b, hsa-mir-4649, hsa-mir-153-1, hsa-mir-99a,
hsa-mir-648, hsa-mir-4793, hsa-mir-6511a-1, hsa-mir-1302-10, hsa-mir-6797, hsa-mir-155, hsa-mir-3692, hsa-mir-6729, hsa-mir-5571, hsa-mir-6737, hsa-mir-6075, hsa-mir-934, hsa-mir-6761, hsa-mir-556, hsa-mir-3619, hsa-mir-6740, hsa-mir-6878, hsa-mir-544b, hsa-mir-140, hsa-mir-589, hsa-mir-6730, hsa-mir-581, hsa-mir-548s, hsa-mir-661, hsa-mir-3161,
hsa-mir-423, hsa-mir-3180-2, hsa-mir-601, hsa-mir-4663, hsa-mir-3193, hsa-mir-1910, hsa-mir-12115, hsa-mir-6125, hsa-mir-4687, hsa-mir-7703, hsa-mir-4748, hsa-mir-548d-1, hsa-mir-1237, hsa-mir-5090, hsa-mir-374c, hsa-mir-938, hsa-mir-365b, hsa-mir-4660, hsa-mir-5091, hsa-mir-4257, hsa-mir-6736, hsa-mir-1180, hsa-mir-612, hsa-mir-6510, hsa-mir-3125,
hsa-mir-150, hsa-mir-3945, hsa-mir-4531, hsa-mir-548av, hsa-mir-4740, hsa-mir-5191, hsa-mir-125b-1, hsa-mir-4539, hsa-mir-8084, hsa-mir-6774, hsa-mir-6821, hsa-mir-4767, hsa-mir-635, hsa-mir-7-2, hsa-mir-4654, hsa-mir-571, hsa-mir-326, hsa-mir-6804, hsa-mir-640, hsa-mir-3654, hsa-mir-5692b, hsa-mir-6499, hsa-mir-3180-5, hsa-mir-1255b-2, hsa-mir-4723,
hsa-mir-16-2, hsa-mir-6831, hsa-mir-4517, hsa-mir-3183, hsa-mir-4645, hsa-mir-204, hsa-mir-1307, hsa-mir-4433a, hsa-mir-339, hsa-mir-3928, hsa-mir-6772, hsa-mir-4714, hsa-mir-1303, hsa-mir-425, hsa-mir-6770-1, hsa-mir-6090, hsa-mir-4804, hsa-mir-10400, hsa-mir-93, hsa-mir-6874, hsa-mir-3610, hsa-mir-3605, hsa-mir-3122, hsa-mir-5087, hsa-mir-6851,
hsa-mir-4483, hsa-mir-6798, hsa-mir-3622a, hsa-mir-3150b, hsa-mir-3174, hsa-mir-18a, hsa-mir-27b, hsa-mir-5188, hsa-mir-4775, hsa-mir-5001, hsa-mir-4425, hsa-mir-421, hsa-mir-6861, hsa-mir-3180-4, hsa-mir-6887, hsa-mir-12127, hsa-mir-5690, hsa-mir-548ap, hsa-mir-3135b, hsa-mir-3646, hsa-mir-6816, hsa-mir-1296, hsa-mir-2861, hsa-mir-4448, hsa-mir-191,
hsa-mir-8079, hsa-mir-6766, hsa-mir-6815, hsa-mir-6755, hsa-let-7b, hsa-mir-3180-3, hsa-mir-5197, hsa-mir-6832, hsa-mir-940, hsa-mir-5695, hsa-mir-4258, hsa-mir-4495, hsa-mir-6883, hsa-mir-7845, hsa-mir-4263, hsa-mir-107, hsa-mir-7976, hsa-mir-8067, hsa-mir-1234, hsa-mir-6863, hsa-mir-216a, hsa-mir-4781, hsa-mir-181b-1, hsa-mir-9986, hsa-mir-450a-1,
hsa-mir-3196, hsa-mir-3153, hsa-mir-604, hsa-mir-9500, hsa-mir-3665, hsa-mir-6889, hsa-mir-4668, hsa-mir-6759, hsa-mir-3661, hsa-mir-181c, hsa-mir-550a-3, hsa-mir-4504, hsa-mir-6745, hsa-mir-3195
